Gene list: AXL+ Myeloid Dendritic Cell CL0000782
Species: Homo sapiens
Database: Enrichr library Azimuth Cell Types 2021
Set type: marker genes of a cell type
Resource: https://azimuth.hubmapconsortium.org/

Genes (10):
- AXL (AXL receptor tyrosine kinase)
- CLEC4C (C-type lectin domain family 4 member C)
- GAS6 (growth arrest specific 6)
- IL3RA (interleukin 3 receptor subunit alpha)
- LGMN (legumain)
- LILRA4 (leukocyte immunoglobulin like receptor A4)
- LTK (leukocyte receptor tyrosine kinase)
- PPP1R14A (protein phosphatase 1 regulatory inhibitor subunit 14A)
- SCN9A (sodium voltage-gated channel alpha subunit 9)
- SCT (secretin)
